# smooth muscle cell chemotaxis

Organism: Mus musculus
Source: Gene Ontology annotations
Aspect: biological process
Evidence codes: IGI genetic interaction; IMP mutant phenotype

The directed movement of a smooth muscle cell in response to an external stimulus.

Genes annotated directly (2):
- Parva (parvin, alpha): involved in, IMP PMID:19798050
- Pdgfrb (platelet derived growth factor receptor, beta polypeptide): involved in, IGI with Lrp1 PMID:19742316

Identifier: GO:0071670
Parent terms: is a smooth muscle cell migration; is a cell chemotaxis
